# Nerve Tremors

Organism: Homo sapiens
Source: Enrichr library DisGeNET
Set type: genes associated with a disease
Resource: https://www.disgenet.org

Genes (9):
- ACHE (acetylcholinesterase (Yt blood group))
- ADORA2A (adenosine A2a receptor)
- ADRB2 (adrenoceptor beta 2)
- ATP7A (ATPase copper transporting alpha)
- CHRM4 (cholinergic receptor muscarinic 4)
- CYP2D6 (cytochrome P450 family 2 subfamily D member 6 (gene/pseudogene))
- HTR1A (5-hydroxytryptamine receptor 1A)
- SCN8A (sodium voltage-gated channel alpha subunit 8)
- TRH (thyrotropin releasing hormone)
